Organism: Bos taurus
Source: Gene Ontology annotations
Aspect: biological process
Evidence codes: ISS sequence or structural similarity

Genes annotated directly (1):
- DUSP18 (dual specificity phosphatase 18): involved in, ISS

GO term: peptidyl-threonine dephosphorylation
The removal of phosphoric residues from peptidyl-O-phospho-L-threonine to form peptidyl-threonine.
Identifier: GO:0035970
Parent terms: is a protein dephosphorylation
